# Ganglioside GM3 (d18:0/24:1(15Z))

Organism: Homo sapiens
Source: Harmonizome dataset HMDB Metabolites of Enzymes
Set type: metabolite
Association: protein-metabolite associations by manual literature curation
Measurement: association by literature curation

Genes (39):
- B3GALT5 (beta-1,3-galactosyltransferase 5)
- B3GNT5 (UDP-GlcNAc:betaGal beta-1,3-N-acetylglucosaminyltransferase 5)
- CD1A (CD1a molecule)
- CD1B (CD1b molecule)
- CD1C (CD1c molecule)
- CD1D (CD1d molecule)
- CD1E (CD1e molecule)
- CPTP (ceramide-1-phosphate transfer protein)
- GBA2 (glucosylceramidase beta 2)
- GBGT1 (globoside alpha-1,3-N-acetylgalactosaminyltransferase 1 (FORS blood group))
- GLTP (glycolipid transfer protein)
- GLTPD2 (glycolipid transfer protein domain containing 2)
- GM2A (ganglioside GM2 activator)
- GPAA1 (glycosylphosphatidylinositol anchor attachment 1)
- LBP (lipopolysaccharide binding protein)
- NPC2 (NPC intracellular cholesterol transporter 2)
- PIGA (phosphatidylinositol glycan anchor biosynthesis class A)
- PIGB (phosphatidylinositol glycan anchor biosynthesis class B)
- PIGC (phosphatidylinositol glycan anchor biosynthesis class C)
- PIGF (phosphatidylinositol glycan anchor biosynthesis class F)
- PIGG (phosphatidylinositol glycan anchor biosynthesis class G (EMM blood group))
- PIGH (phosphatidylinositol glycan anchor biosynthesis class H)
- PIGK (phosphatidylinositol glycan anchor biosynthesis class K)
- PIGL (phosphatidylinositol glycan anchor biosynthesis class L)
- PIGM (phosphatidylinositol glycan anchor biosynthesis class M)
- PIGN (phosphatidylinositol glycan anchor biosynthesis class N)
- PIGO (phosphatidylinositol glycan anchor biosynthesis class O)
- PIGP (phosphatidylinositol glycan anchor biosynthesis class P)
- PIGQ (phosphatidylinositol glycan anchor biosynthesis class Q)
- PIGS (phosphatidylinositol glycan anchor biosynthesis class S)
- PIGT (phosphatidylinositol glycan anchor biosynthesis class T)
- PIGU (phosphatidylinositol glycan anchor biosynthesis class U)
- PIGV (phosphatidylinositol glycan anchor biosynthesis class V)
- PIGW (phosphatidylinositol glycan anchor biosynthesis class W)
- PIGX (phosphatidylinositol glycan anchor biosynthesis class X)
- PIGY (phosphatidylinositol glycan anchor biosynthesis class Y)
- PIGZ (phosphatidylinositol glycan anchor biosynthesis class Z (Gwada blood group))
- PLEKHA8 (pleckstrin homology domain containing A8)
- PLEKHA8P1 (pleckstrin homology domain containing A8 pseudogene 1)

Link: http://www.hmdb.ca/metabolites/HMDB11924
